# HOXA1 (homeobox A1)

Organism: Homo sapiens
Source: ChEA3, ARCHS4 co-expression library
Content: the 300 genes whose expression follows the factor's most closely across public RNA-seq samples

Co-expressed genes (300):
COX6CP12, HOXB1, HOXA3, DCUN1D5, ANXA8, HOXB5, KLF14, EIF5A, AIMP1P2, RHOD, HOXC4, FTHL18P, PSMC4, RNFT1P2, SENP3, SOX15, ANXA8L1, CPA4, ANLN, SLC39A1, HOXA4, CCT6A, SNRPD3, S100A10, HOXB6,
HOXB3, ADRM1, NME2, CCT5, CCT3, HOXD3, AURKA, WDR77, TK1, STOML2, S100A11, DIAPH3, HOXA5, TUBB6, CDC20, PYGL, PSME3, TUBG1, TRIP13, ZWINT, CDH3, GPRC5A, PA2G4, PHB1, PSENEN,
CCT4, CCT7, NAA10, LRRC59, AJUBA, HOXD13, KCNS3, HOXB9, AHCY, KDM1A, GJB5, SAE1, TPX2, RPL27, MICALL1, RUVBL2, DDOST, LMNB2, SHC1, PHB2, FOXM1, SLC1A5, KLK6, HOXC5, NPM3,
SERINC2, POLD2, PSMA2, ICMT, TINAGL1, KLK5, CEP55, NME1, PSMD8, TYMS, PPM1G, HOXA2, PROCR, CSE1L, KRT18, PSMD2, BAG2, EPHA2, PRDX1, UPK3B, SUSD2, CDCA8, WDR5, BAIAP2L1, CLPTM1L,
SSRP1, STIP1, CD300LF, BNC1, EIF4G1, RRM2, RAN, GARS1, MRPL12, HOXA11, KIF4A, MYBL2, SKP2, MRPL37, PSMA7, HOXA10, HASPIN, HAND1, PCNA, PKMYT1, ACTL8, GJB3, ZNF503, PPIA, CKS1B,
DLX4, MSX2, YKT6, SHMT2, P3H2, PAX9, RANBP1, GBA1, PDIA6, PDIA4, ACTN4, PKM, UBE2S, YBX1, TUBB4B, RPL8, KRT7, IRAK1, CDC25A, RPS10, IPO4, TMEM139, USP14, SP5, CHERP,
TNFRSF12A, RCC1, PES1, RPS17, NCAPD2, AKT1S1, NSUN2, CDC6, HNRNPAB, PLS3, C1QBP, NANOGP10, TEAD4, SKAP2, TRIP6, SF3B4, PRMT5, GALE, CCNB1, RIPK4, MELK, PSMB2, HOXB7, XRCC6, SIGMAR1,
INCENP, TPD52L2, TRIM28, RPS5, TAC1, SNRPB, ATAD3A, EIF3I, HOXB4, HOXC13, ILF2, UBE2L3, DEPDC1, GIPC1, HEATR1, PIP5K1A, HCFC1, SF3B6, ISL2, SERPINB5, TCP1, GLO1, PKMP3, VANGL1, CDCA5,
KRT81, DAP3, JADE3, CYCS, CDKN2A, POLDIP2, PRMT1, DKK1, DDT, ZNF598, TFDP1, RACGAP1, ITGB4, SMARCB1, KRTAP5-14P, CAD, DSG2, HOXB8, ELOCP4, ERF, IGHD3OR15-3A, IGHD3OR15-3B, NMTRS-TGA3-1, IGHD1-1, IGHD1-14,
IGHD1-20, IGHD1-26, IGHD1-7, IGHD1OR15-1A, IGHD1OR15-1B, IGHD2-21, IGHD4-11, IGHD4-17, IGHD4-23, IGHD4-4, IGHD4OR15-4A, IGHD4OR15-4B, IGHD5-12, IGHD5-18, IGHD5-24, IGHD5-5, IGHD5OR15-5A, IGHD5OR15-5B, IGHD6-13, IGHD6-19, IGHD6-25, IGHD6-6, IGHD7-27, IGHVIII-22-2, TRBD1,
TRDD1, TRDD2, TRDD3, TRIM60P10Y, MYOF, RPL12, CDC45, NOC2L, SNRPA, TSPY21P, DRG1, MIF, FOXC1, TICRR, U2AF2, ELOCP13, TRAF7, MYBBP1A, YWHAEP2, MTND3P3, TSPY16P, HIBADH, ARPC1A, ALYREF, SPDL1,
S100A16, NDFIP2, IGHD2OR15-2A, IGHD2OR15-2B, ELOCP9, DARS2, DDX54, SEC24A, EIF3B, PROSER2, ZNF703, SHCBP1, SZRD1, MDH2, CDCA4, MRPS12, PERP, KDELR2, UBE2T, KIF2C, PITX2, UBE2M, CDY8P, HNRNPUL1, PSMG1
